Organism: Homo sapiens
Source: Human Reference Atlas ASCT+B tables
Organ: eye
References: https://doi.org/10.1111/jcmm.13270

Protein markers (2):
- PDGFRA (platelet derived growth factor receptor alpha)
- CD34 (CD34 molecule)

Cell type: telocyte, eye
Located in: anterior stroma of cornea
